Set: positive regulation of oocyte development (GO:0060282)
Species: Caenorhabditis elegans
Database: WormEnrichr library GO Biological Process AutoRIF
Set type: genes linked to the term through PubMed papers that mention both

Genes (13):
puf-5, mpk-1, gld-3, gld-1, fem-3, unc-38, wee-1.3, unc-29, rog-1, gld-2, let-60, puf-3, unc-63
